# MARK3 (microtubule affinity regulating kinase 3)

Organism: Homo sapiens
Source: KEA3, GTEx.coexp library
Content: genes co-expressed with the kinase across GTEx samples

Co-expressed genes (300):
TXNRD2, VN1R1, ABCF3, MTMR14, WRAP73, MPP3, MTCL1, RBM15-AS1, ATXN7L2, MRPL50, KCNK9, SETD6, CCNP, NDUFA6-DT, DPF3, ZIC2, WDR37, RP9, ALS2, H2AC25, RAP1GAP2, XK, RMND5A, ZIC1, GMPR,
ZBTB18, ZNF547, DFFB, MTIF3, DGLUCY, CCDC93, TRIM11, PPP6R2, MIR124-1HG, GABRA6, SHLD1, FBRSL1, ABHD16A, SIRT5, MRS2, ANKS6, RAB37, VSX1, RBM20, SMYD2, TMEM145, ARIH2, MADD, MTG2, PLCXD3,
USP3, FGF9, ZFP3, RABL6, MCRS1, MATCAP2, BARHL1, CSDC2, GRIN2C, MED25, ZNF222, NT5M, OGFOD2, UNCX, MARCHF8, MRPS23, KCNAB3, FAM53C, FLT3, ABLIM1, AKAP8L, CERK, HRC, TRMU, PAK6-AS1,
CLDN9, SPSB3, RANBP10, ECSIT, ZIC4, C6orf136, CRTAM, RRAGD, ZNF549, FASTKD5, NAA40, MGRN1, KCTD2, TUBA8, FGF17, CPEB4, FUNDC2, PTOV1-AS1, LY6G5C, ZBTB46, TOR2A, GPSM1, EN2, DGKD, MRPS5,
EPS15L1, GBGT1, CHN2, CDH15, JMJD6, SIRT4, TCF24, USP28, EEF1A2, GLRX5, HAGH, RNF144A, TMEM266, COQ10A, SLC2A11, CBFA2T3, VARS2, PANK4, IBA57, CRYGS, MYT1, ISCA2, PHTF1, TMEM163, TMEM229B,
HYPK, RBM10, AIFM1, TMEM178A, TADA2B, CBLN3, ACVR2B, TMEM120B, KCNJ12, AKAIN1, MATCAP1, ATP5F1A, NRG4, ZNF30, BARHL2, PTGES2, XKR8, IRGQ, ZNF211, STRC, ADCY10P1, CECR2, SLX4, KIAA0319L, IDI2-AS1,
BCAT2, CDC34, FAM131C, MCRIP2, OSBP2, ZNF493, CACNA1A, PPFIA4, RILP, TARBP2, POLB, MACO1, NDUFA10, ZDHHC2, COG2, RNF10, CNPY1, ETV1, RHBDD3, TCEANC, PISD, TLX3, KCNQ1, SLC22A31, PGP,
MIGA2, PGAP6, LETM2, PPIP5K1, ABCC5, C3orf18, NDUFS2, LINC01128, SLF1, ZNF346, MTRF1, GRAMD1B, MMP24, FAM153CP, DEF8, PHPT1, PRKACA, EPB41, RAF1, ZFYVE28, TSPAN17, KLHL3, NEUROD1, CCDC175, PRKCZ-AS1,
MICU2, RPAP2, UBE2F, GIT2, SHISA8, SLC25A4, SLC66A1, ZNF579, PAX6, LIN37, WFIKKN1, BRICD5, TLE2, RBM38, RCHY1, PDE7A, ZIC3, VPS53, SUGP1, MAPKAPK3, PIP5K1B, SRRM3, PRR35, PPP2R2D, CCNJL,
ACBD6, CDK16, ST8SIA5, BLTP3A, ATG4A, PTOV1, UBALD1, PLK5, ESRRG, GRM4, THEM4, AFG3L1P, TANGO2, VPS8, SBK1, DUSP28, ANK1, KAT8, PATJ, LDLRAP1, NARF, SPRY3, PDHA1, TUBGCP6, CCDC88B,
XKR7, CAMKK2, HID1, SPHKAP, CKMT2, PRANCR, TMEM81, ADAM20P1, KIAA1958, EPN1, ZNF653, GPAT4, ASIC3, UBE2O, SRA1, YPEL3, ZNF671, POLL, TRIM67, SRRD, TESC, CBLN1, LCN8, KPTN, ZNF814,
ZNF672, ZIC5, HPCAL1, SLC41A1, RSAD1, AVIL, LINC02054, RBM4, COQ8A, VWC2, CAPN10, PTPN4, NPRL2, CPT1B, ZFTRAF1, CHD7, LINC00304, ARRDC1-AS1, MPP1, DCUN1D2, AP4B1, PLCL2, STRADB, RAB3IP, EIF1B
